Compounds and their targets, DGIdb
Organism: Homo sapiens

COMPOUND 18 [PMID: 32330443]: SPTSSB (inhibitor; GuideToPharmacology)
COMPOUND 1B [PMID: 9871762]: SQLE (inhibitor; GuideToPharmacology)
DUSQUETIDE: SQSTM1 (TTD)
YTK-2205: SQSTM1 (agonist; GuideToPharmacology)
TG-100435: SRC (DTC)
CINNAMTANNIN B1: SRC (DTC)
GW459057A: SRC (DTC); LYN (DTC)
Aromatic bicyclic compound 6: SRC (TTD)
KX-01 ointment: SRC (TTD)
Aromatic bicyclic compound 1: SRC (TTD)
Aromatic bicyclic compound 3: SRC (TTD)
Aromatic bicyclic compound 2: SRC (TTD)
Aromatic bicyclic compound 4: SRC (TTD)
Aromatic bicyclic compound 5: SRC (TTD)
VODOBATINIB: SRC (TTD); ABL1 (inhibitor; ChEMBL, GuideToPharmacology); BCR (inhibitor; ChEMBL)
PMID28460551-Compound-6: SRC (TTD); AKT1 (TTD)
AZM-475271: SRC (inhibitor; ChEMBL); ABL1 (inhibitor; ChEMBL)
SI306: SRC (inhibitor; GuideToPharmacology)
TAK-020: SRC (inhibitor; GuideToPharmacology); LCK (inhibitor; GuideToPharmacology); BTK (inhibitor; GuideToPharmacology, TTD)
KX2-361: SRC (inhibitor; GuideToPharmacology, TTD)
BEXLOSTERIDE: SRD5A1 (DTC)
LY-266111: SRD5A1 (DTC)
FR-146687: SRD5A1 (TTD)
COMPOUND 66 [PMID: 21802293]: SRMS (inhibitor; GuideToPharmacology)
ZINC959121: SRPK1 (TTD)
Sphinx: SRPK1 (TTD)
SPHINX scaffold, 3: SRPK1 (TTD)
COMPOUND 13 [PMID: 15925511]: SRPK1 (inhibitor; GuideToPharmacology)
CYNARIN: SRSF10 (TTD)
CLK INHIBITOR CTX-712: SRSF2 (CIViC)
BOMBESIN ANTAGONIST: SST (NCI)
VALINOMYCIN: SST (NCI); ABCB1 (PharmGKB)
YTTRIUM-90 EDOTREOTIDE: SSTR1 (TdgClinicalTrial); SSTR2 (TdgClinicalTrial); SSTR5 (TdgClinicalTrial)
DES-AA1,5-[TYR2,D-TRP8,IAMP9]SRIF: SSTR1 (agonist; GuideToPharmacology)
CH 275: SSTR1 (agonist; GuideToPharmacology)
CYCLO(7-12) DES-AA1,2,5-[GLU7,D-TRP8,IAMP9,M-I-TYR11,HHLYS12]SRIF: SSTR1 (agonist; GuideToPharmacology)
L-797,591: SSTR1 (agonist; GuideToPharmacology)
DES-ALA1,2,5-[D-TRP8,IAMP9]SRIF: SSTR1 (agonist; GuideToPharmacology)
DES-AA1,2,5,12,13-[D-TRP8]SRIF: SSTR1 (agonist; GuideToPharmacology)
L-817,818: SSTR1 (agonist; GuideToPharmacology); SSTR5 (agonist; GuideToPharmacology)
